Gene set: Polymicrogyria
Species: Homo sapiens
Database: Harmonizome dataset ClinVar Gene-Phenotype Associations 2025
Description: A congenital abnormality of the cerebral hemisphere characterized by an excessive number of small gyri (convolutions) on the surface of the brain. (Human Phenotype Ontology, HP_0002126)
Link: https://www.ncbi.nlm.nih.gov/medgen/78605
Set type: phenotype
Association: gene-phenotype associations by crowd-sourced curation
Measurement: genetic association by literature curation

Genes (12):
ADGRG1 AKT3 ATP1A2 COL3A1 EHMT1 LAMA2 PAH PI4KA SCN3A TUBA1A TUBA8 ZNF260
